# mitochondrial fission

Organism: Aspergillus nidulans FGSC A4
Source: Gene Ontology annotations
Aspect: biological process
Evidence codes: IBA biological aspect of ancestor; IEA electronic annotation

The division of a mitochondrion within a cell to form two or more separate mitochondrial compartments.

Genes annotated directly (6):
- ANIA_04492 (proteasome regulatory particle lid subunit RPN11): involved in, IEA
- ANIA_07042 (mitochondrial fission process 1 family protein): involved in, IBA
- ANIA_08874 (dynamin-related GTPase DNM1): involved in, IBA; IEA
- fis1: involved in, IBA; IEA
- mdv1 (protein mdv1): involved in, IBA
- sar1 (Arf family GTPase sarA): involved in, IEA

Identifier: GO:0000266
Synonyms: mitochondrial division
Parent terms: is a mitochondrion organization; is a organelle fission
Child terms with annotated genes: mitochondrial membrane fission (1)
